Organism: Xenopus laevis
Source: Gene Ontology annotations
Aspect: biological process
Evidence codes: IEA electronic annotation; ISS sequence or structural similarity

Genes annotated directly (3):
- hyou1.S (hypoxia up-regulated 1 S homeolog): acts upstream of or within, IEA
- hyou1.L (hypoxia up-regulated 1 L homeolog): acts upstream of or within, IEA
- hapstr1.S (HUWE1 associated protein modifying stress responses S homeolog): acts upstream of or within, ISS

Further genes annotated to more specific terms (65):
- abraxas1.S (abraxas 1, BRCA1 A complex subunit S homeolog)
- actl6a.S (actin like 6A S homeolog)
- atad3a.L (ATPase family, AAA domain containing 3A L homeolog)
- atad3a.S (ATPase family, AAA domain containing 3A S homeolog)
- babam1.L (BRISC and BRCA1 A complex member 1 L homeolog)
- babam2.L (BRISC and BRCA1 A complex member 2 L homeolog)
- bkgd.L (beta-keto-L-gulonate decarboxylase L homeolog)
- brcc3.L (BRCA1/BRCA2-containing complex subunit 3 L homeolog)
- chek1.S (checkpoint kinase 1 S homeolog)
- dek.L (DEK proto-oncogene L homeolog)
- dhx9.L (DEAH-box helicase 9 L homeolog)
- eef1e1.L (eukaryotic translation elongation factor 1 epsilon 1 L homeolog)
- fbxl19.S (F-box and leucine-rich repeat protein 19 S homeolog)
- fem1b.L (fem-1 homolog B L homeolog)
- fignl1.L (fidgetin-like 1 L homeolog)
- hdgfl2.L (HDGF like 2 L homeolog)
- helb.L (helicase (DNA) B L homeolog)
- hspa5.L (heat shock protein family A (Hsp70) member 5 L homeolog)
- insig2.L (insulin induced gene 2 L homeolog)
- kmt5b.L (lysine methyltransferase 5B L homeolog)
- kmt5b.S (lysine methyltransferase 5B S homeolog)
- kmt5c.L (lysine (K)-specific methyltransferase 5C L homeolog)
- map2k1.L (mitogen-activated protein kinase kinase 1 L homeolog)
- map2k1.S (mitogen-activated protein kinase kinase 1 S homeolog)
- mre11.L (MRE11 homolog, double strand break repair nuclease L homeolog)
- parg.L (poly(ADP-ribose) glycohydrolase L homeolog)
- parp1.L (poly(ADP-ribose) polymerase 1 L homeolog)
- parpbp.L (PARP1 binding protein L homeolog)
- pik3r1.S (phosphoinositide-3-kinase regulatory subunit 1 S homeolog)
- plk1.S (polo like kinase 1 S homeolog)
- polq.L (polymerase (DNA directed), theta L homeolog)
- prmt1.L (protein arginine methyltransferase 1 L homeolog)
- prmt1.S (protein arginine methyltransferase 1 S homeolog)
- rnf126.L (ring finger protein 126 L homeolog)
- rnf126.S (ring finger protein 126 S homeolog)
- rnf168.L (ring finger protein 168, E3 ubiquitin protein ligase L homeolog)
- rnf168.S (ring finger protein 168, E3 ubiquitin protein ligase S homeolog)
- rnf8.L (ring finger protein 8, E3 ubiquitin protein ligase L homeolog)
- rnf8.S (ring finger protein 8, E3 ubiquitin protein ligase S homeolog)
- rnft1.L (ring finger protein, transmembrane 1 L homeolog)
- rnft2.L (ring finger protein, transmembrane 2 L homeolog)
- rnft2.S (ring finger protein, transmembrane 2 S homeolog)
- rpa2.S (replication protein A2 S homeolog)
- rtel1.L (regulator of telomere elongation helicase 1 L homeolog)
- skp2.L (S-phase kinase-associated protein 2, E3 ubiquitin protein ligase L homeolog)
- slf1.L (SMC5-SMC6 complex localization factor 1 L homeolog)
- smyd2.L (SET and MYND domain containing 2 L homeolog)
- smyd2.S (SET and MYND domain containing 2 S homeolog)
- spring1.L (SREBF pathway regulator in golgi 1 L homeolog)
- spring1.S (SREBF pathway regulator in golgi 1 S homeolog)
- stk24.L (serine/threonine kinase 24 L homeolog)
- stk24.S (serine/threonine kinase 24 S homeolog)
- syvn1.L (synoviolin 1 L homeolog)
- syvn1.S (synoviolin 1 S homeolog)
- taok1.L (TAO kinase 1 L homeolog)
- taok1.S (TAO kinase 1 S homeolog)
- taok2.L (TAO kinase 2 L homeolog)
- taok3.L (TAO kinase 3 L homeolog)
- terf2ip.L (TERF2 interacting protein L homeolog)
- tp53bp1.L (tumor protein p53 binding protein 1 L homeolog)
- triap1.L (TP53 regulated inhibitor of apoptosis 1 L homeolog)
- triap1.S (TP53 regulated inhibitor of apoptosis 1 S homeolog)
- usp1.L (ubiquitin specific peptidase 1 L homeolog)
- usp1.S (ubiquitin specific peptidase 1 S homeolog)
- wfs1.L (Wolfram syndrome 1 (wolframin) L homeolog)

GO term: regulation of cellular response to stress
Any process that modulates the frequency, rate or extent of a cellular response to stress. Cellular response to stress is a change in state or activity of a cell (in terms of movement, secretion, enzyme production, gene expression, etc.) as a result of a stimulus indicating the organism is under stress. The stress is usually, but not necessarily, exogenous (e.g. temperature, humidity, ionizing radiation).
Identifier: GO:0080135
Parent terms: is a regulation of cellular process; is a regulation of response to stress
Regulates: regulates cellular response to stress
Child terms with annotated genes: regulation of DNA repair (37); regulation of DNA damage response, signal transduction by p53 class mediator (3); regulation of stress-activated protein kinase signaling cascade (6); regulation of neuron projection regeneration (2); regulation of intrinsic apoptotic signaling pathway in response to DNA damage (2); regulation of response to endoplasmic reticulum stress (10); regulation of DNA damage checkpoint (2); regulation of SREBP signaling pathway (3)
